Gene list: pi-body
Species: Homo sapiens
Database: Harmonizome dataset COMPARTMENTS Curated Protein Localization Evidence Scores 2025
Description: A P granule that contains the PIWIL2-TDRD1 module, a set of proteins that act in the primary piRNA pathway. The pi-body corresponds to the cementing material between mitochondria found in gonocytes. (Gene Ontology, GO_0071546)
Link: http://amigo.geneontology.org/amigo/term/GO:0071546
Set type: cellular component
Association: protein-cellular component associations by integrating evidence from manual literature curation
Measurement: association by literature curation

Genes (10):
DDX4, ASZ1, PIWIL2, MOV10L1, TDRD5, TDRD1, TDRKH, ANKRD34A, ANKRD34B, ANKRD34C
